Lymphoma_Karube06_06genes
Homo sapiens, GeneSigDB

Table 2b Comparison of deregulated genes in HRS cells with GC cells: Downregulated in HRS cells *Average ratio.   
HRS  Hodgkin and Reed-Sternberg; GC  germinal center cells. See text for   
abbreviations of genes names.   

Tissue: Lymphoma
Study organism: Human
Platform: Custom cDNA Array
Source paper: PMID 16291580, Table2b1

Genes (6):
CD40LG, IL4R, TNFSF13, CXCL14, IFNG, FASLG
